Laryngotracheitis
Homo sapiens, Enrichr library Jensen DISEASES

Set type: genes associated with a disease
Resource: http://diseases.jensenlab.org/

Genes (9):
- ACKR1 (atypical chemokine receptor 1 (Duffy blood group))
- GLB1 (galactosidase beta 1)
- P4HTM (prolyl 4-hydroxylase, transmembrane)
- CD8B (CD8 subunit beta)
- STAG2 (STAG2 cohesin complex component)
- FUCA1 (alpha-L-fucosidase 1)
- SNORD76 (small nucleolar RNA, C/D box 76)
- GYPC (glycophorin C (Gerbich blood group))
- RIMS2 (regulating synaptic membrane exocytosis 2)
